Organism: Rattus norvegicus
Source: Gene Ontology annotations
Aspect: biological process
Evidence codes: ISO sequence orthology

Genes annotated directly (1):
- Otud4 (OTU deubiquitinase 4): involved in, ISO

Further genes annotated to more specific terms (2):
- Park7 (Parkinsonism associated deglycase)
- Ubxn1 (UBX domain protein 1)

GO term: regulation of protein K48-linked deubiquitination
Any process that modulates the frequency, rate or extent of protein K48-linked deubiquitination.
Identifier: GO:1903093
Parent terms: is a regulation of protein deubiquitination
Regulates: regulates protein K48-linked deubiquitination
Child terms with annotated genes: negative regulation of protein K48-linked deubiquitination (2)
